# cellular detoxification of aldehyde

Organism: Escherichia coli K-12
Source: Gene Ontology annotations
Aspect: biological process
Evidence codes: IDA direct assay

Any process carried out at the cellular level that reduces or removes the toxicity of an aldehyde. These may include transport of aldehydes away from sensitive areas and to compartments or complexes whose purpose is sequestration of the toxic substance.

Genes annotated directly (3):
- paoB (aldehyde dehydrogenase, FAD-binding Fe-S subunit): involved in, IDA PMID:19368556
- paoA (aldehyde dehydrogenase, Fe-S subunit): involved in, IDA PMID:19368556
- paoC (aldehyde dehydrogenase, molybdenum cofactor-binding subunit): involved in, IDA PMID:19368556

Complexes and other annotated entities (1):
- PaoABC periplasmic aldehyde oxidoreductase: involved in, IDA PMID:19368556

Further genes annotated to more specific terms (13):
gldA, yeiG, frmB, gloA, yeaE, yajL, dkgB, gpr, dkgA, yhbO, frmA, gloB, hchA

Identifier: GO:0110095
Parent terms: is a cellular detoxification; part of cellular response to aldehyde
Child terms with annotated genes: formaldehyde catabolic process (3); cellular detoxification of methylglyoxal (10)
